Organism: Canis lupus familiaris
Source: Gene Ontology annotations
Aspect: molecular function
Evidence codes: IBA biological aspect of ancestor; IEA electronic annotation

Genes annotated directly (2):
- CCKAR: enables, IEA; IBA
- CCKBR: enables, IEA

GO term: cholecystokinin receptor activity
Combining with cholecystokinin and transmitting the signal across the membrane by activating an associated G-protein to initiate a change in cell activity. Cholecystokinin can act as a neuropeptide or as a gastrointestinal hormone.
Identifier: GO:0004951
Synonyms: CCK receptor activity
Parent terms: is a G protein-coupled peptide receptor activity
